Simple Endometrial Hyperplasia
Homo sapiens, DisGeNET, curated associations

UMLS: C0456483
Class: Disease or Syndrome

Associated genes (5):
- CDKN1C (cyclin dependent kinase inhibitor 1C): score 0.30; CTD; 1 papers
- CSRP1 (cysteine and glycine rich protein 1): score 0.30; CTD; 1 papers
- DDX1 (DEAD-box helicase 1): score 0.30; CTD; 1 papers
- CELSR2 (cadherin EGF LAG seven-pass G-type receptor 2): score 0.30; CTD; 1 papers
- PTEN (phosphatase and tensin homolog): score 0.30; CTD; 1 papers
